Organism: Homo sapiens
Source: Harmonizome dataset PFOCR Pathway Figure Associations 2023
Set type: pathway

Genes (7):
- POLG (DNA polymerase gamma, catalytic subunit)
- POLM (DNA polymerase mu)
- POLL (DNA polymerase lambda)
- POLE (DNA polymerase epsilon, catalytic subunit)
- POLH (DNA polymerase eta)
- NHS (NHS actin remodeling regulator)
- POLK (DNA polymerase kappa)

Gene set: PMC2667750__F8
Proposed pathway for polyoxin biosynthesis (Pathway Figure Optical Character Recognition, )
Study: PMC2667750
Link: https://pfocr.wikipathways.org/figures/PMC2667750__F8.html
